Organism: Rattus norvegicus
Source: Gene Ontology annotations
Aspect: biological process
Evidence codes: IBA biological aspect of ancestor; IEA electronic annotation; ISO sequence orthology

Genes annotated directly (4):
- Cln6 (CLN6, transmembrane ER protein): involved in, IEA; ISO
- Gns (glucosamine (N-acetyl)-6-sulfatase): involved in, IEA
- Hexa (hexosaminidase subunit alpha): acts upstream of or within, ISO | involved in, IBA; ISO
- Hexb (hexosaminidase subunit beta): acts upstream of or within, ISO | involved in, IBA; IEA; ISO

Genes annotated directly: acts upstream of or within, ISO (4):
Ndst1 Gusb Foxc1 Naglu

Further genes annotated to more specific terms (55):
- Uxs1 (UDP-glucuronate decarboxylase 1)
- Ids (iduronate 2-sulfatase)
- Has1 (hyaluronan synthase 1)
- Hs3st2 (heparan sulfate-glucosamine 3-sulfotransferase 2)
- Lyve1 (lymphatic vessel endothelial hyaluronan receptor 1)
- Xylt1 (xylosyltransferase 1)
- Itih3 (inter-alpha trypsin inhibitor, heavy chain 3)
- Slc9a1 (solute carrier family 9 member A1)
- Pdgfrb (platelet derived growth factor receptor beta)
- Hs3st1 (heparan sulfate-glucosamine 3-sulfotransferase 1)
- Pxylp1 (2-phosphoxylose phosphatase 1)
- Itih6 (inter-alpha-trypsin inhibitor heavy chain family member 6)
- Ugdh (UDP-glucose 6-dehydrogenase)
- Lyg1 (lysozyme G1)
- Has3 (hyaluronan synthase 3)
- Lyg2 (lysozyme G2)
- Itih5 (inter-alpha-trypsin inhibitor heavy chain 5)
- Cd44 (CD44 molecule)
- Hyal1 (hyaluronidase 1)
- B3gat3 (beta-1,3-glucuronyltransferase 3)
- Itih2 (inter-alpha-trypsin inhibitor heavy chain 2)
- Has2 (hyaluronan synthase 2)
- Il15 (interleukin 15)
- Ccnd3 (cyclin D3)
- Hmmr (hyaluronan-mediated motility receptor)
- Hs3st3a1 (heparan sulfate-glucosamine 3-sulfotransferase 3A1)
- Il1b (interleukin 1 beta)
- Hyal2 (hyaluronidase 2)
- Cemip (cell migration inducing hyaluronidase 1)
- Itih1 (inter-alpha trypsin inhibitor, heavy chain 1)
- Pglyrp2 (peptidoglycan recognition protein 2)
- Pglyrp4 (peptidoglycan recognition protein 4)
- Hyal3 (hyaluronidase 3)
- Tnfaip6 (TNF alpha induced protein 6)
- Ext2 (exostosin glycosyltransferase 2)
- B3galt6 (Beta-1,3-galactosyltransferase 6)
- Pglyrp1 (peptidoglycan recognition protein 1)
- LOC134485743 (peptidoglycan recognition protein 3-like)
- Xylt2 (xylosyltransferase 2)
- Idua (alpha-L-iduronidase)
- Fgf2 (fibroblast growth factor 2)
- Abcc5 (ATP binding cassette subfamily C member 5)
- Pglyrp3 (peptidoglycan recognition protein 3)
- B4galt7 (beta-1,4-galactosyltransferase 7)
- Stab2 (stabilin 2)
- B3gat1 (beta-1,3-glucuronyltransferase 1)
- Hs3st3b1 (heparan sulfate-glucosamine 3-sulfotransferase 3B1)
- Tgds (TDP-glucose 4,6-dehydratase)
- Hyal4 (hyaluronidase 4)
- Cemip2 (cell migration inducing hyaluronidase 2)
- Spam1 (sperm adhesion molecule 1)
- Hyal5 (hyaluronoglucosaminidase 5)
- Tgfb1 (transforming growth factor, beta 1)
- Sgsh (N-sulfoglucosamine sulfohydrolase)
- Ext1 (exostosin glycosyltransferase 1)

GO term: glycosaminoglycan metabolic process
The chemical reactions and pathways involving glycosaminoglycans, any of a group of linear polysaccharides composed of repeating disaccharide units.
Identifier: GO:0030203
Synonyms: glycosaminoglycan metabolism
Parent terms: is a aminoglycan metabolic process
Child terms with annotated genes: peptidoglycan metabolic process (7); glycosaminoglycan biosynthetic process (24); glycosaminoglycan catabolic process (28); hyaluronan metabolic process (31)
